# response to interleukin-2 (GO:0070669)

Organism: Homo sapiens
Source: miEAA, GO Annotations indirect mature

microRNAs (12):
hsa-miR-3620-3p, hsa-miR-4292, hsa-miR-198, hsa-miR-29b-1-5p, hsa-miR-4793-3p, hsa-miR-7703, hsa-miR-6742-3p, hsa-miR-555, hsa-miR-6861-5p, hsa-miR-335-5p, hsa-miR-6791-5p, hsa-miR-504-5p
